# HHLA3

Organism: Homo sapiens
Source: miEAA, miRTarBase mature

microRNAs (12):
- hsa-miR-1229-5p
- hsa-miR-6762-5p
- hsa-miR-651-3p
- hsa-miR-1227-5p
- hsa-miR-26b-5p
- hsa-miR-1225-5p
- hsa-miR-128-1-5p
- hsa-miR-6845-5p
- hsa-miR-3159
- hsa-miR-3132
- hsa-miR-197-5p
- hsa-miR-128-2-5p
